anovulation
Mus musculus (genes given as human orthologs), Harmonizome dataset MPO Gene-Phenotype Associations

Link: http://www.informatics.jax.org/searches/Phat.cgi?id=MP:0008869
Set type: phenotype
Association: gene-phenotype associations from phenotyping studies of knockout mice
Measurement: association by various assays depending on phenotype

Genes (18):
AFP, ESR1, CAMK4, TP73, LEPR, CYP19A1, PGR, KISS1, KISS1R, DDR2, NOS3, ESR2, IRS2, CYP27B1, SIRT1, FSHR, SGPL1, NPC1
